LYN (LYN proto-oncogene, Src family tyrosine kinase)
Homo sapiens, PTMsigDB

Category: kinase substrate sites curated by PhosphoSitePlus

Substrates and sites (42):
- LASP1 (LIM and SH3 protein 1): Y171
- SOCS1 (suppressor of cytokine signaling 1): Y80
- DAPP1 (dual adaptor of phosphotyrosine and 3-phosphoinositides 1): Y139
- CASP8 (caspase 8): Y380; Y448
- GCSAM (germinal center associated signaling and motility): Y106; Y128; Y107; Y86; Y80
- LAT2 (linker for activation of T cells family member 2): Y95; Y119; Y110; Y136; Y118
- BCR (BCR activator of RhoGEF and GTPase): Y177
- AKAP8 (A-kinase anchoring protein 8): Y53; Y154; Y539; Y146; Y170; Y51; Y152; Y150; Y80; Y311; Y436
- CD19 (CD19 molecule): Y500; Y531
- CDK4 (cyclin dependent kinase 4): Y17
- RGS16 (regulator of G protein signaling 16): Y177; Y168
- PTEN (phosphatase and tensin homolog): Y240
- TRIM28 (tripartite motif containing 28): Y517; Y449; Y458
- CSF2RB (colony stimulating factor 2 receptor subunit beta): Y882; Y822; Y466; Y468
- MCM7 (minichromosome maintenance complex component 7): Y600
- SLC4A1 (solute carrier family 4 member 1 (Diego blood group)): Y21; Y8; Y359; Y904
- SYK (spleen associated tyrosine kinase): Y323; Y348; Y526; Y352; Y525
- CBL (Cbl proto-oncogene): Y371
- FCGR2A (Fc gamma receptor IIa): Y304
- LY96 (lymphocyte antigen 96): Y131; Y22
- IKBKG (inhibitor of nuclear factor kappa B kinase regulatory subunit gamma): Y374
- IKBKB (inhibitor of nuclear factor kappa B kinase subunit beta): Y188; Y199
- ACLY (ATP citrate lyase): Y682; Y131; Y252; Y659; Y384; Y227
- BTK (Bruton tyrosine kinase): Y223; Y551
- FCGR2C (Fc gamma receptor IIc (gene/pseudogene)): Y310
- GLO1 (glyoxalase I): Y136
- CDKN1B (cyclin dependent kinase inhibitor 1B): Y88
- LYN (LYN proto-oncogene, Src family tyrosine kinase): Y508; Y397
- PPP1R8 (protein phosphatase 1 regulatory subunit 8): Y335
- RMDN3 (regulator of microtubule dynamics 3): Y176
- PTGS2 (prostaglandin-endoperoxide synthase 2): Y120
- ABL1 (ABL proto-oncogene 1, non-receptor tyrosine kinase): Y393; Y128; Y226; Y115; Y215; Y70; Y139; Y172; Y185
- IRF5 (interferon regulatory factor 5): Y335; Y313
- YY1 (YY1 transcription factor): Y8; Y383; Y254
- SLCO1B1 (solute carrier organic anion transporter family member 1B1): Y645
- PTPN6 (protein tyrosine phosphatase non-receptor type 6): Y564; Y536
- NMT1 (N-myristoyltransferase 1): Y180
- FCGR2B (Fc gamma receptor IIb): Y292
- SLAMF1 (signaling lymphocytic activation molecule family member 1): Y327
- HCLS1 (hematopoietic cell-specific Lyn substrate 1): Y222
- WAS (WASP actin nucleation promoting factor): Y291
- PEAK1 (pseudopodium enriched atypical kinase 1): Y635
